Organism: Mus musculus (genes given as human orthologs)
Source: ChEA3, ENCODE ChIP-seq library
Content: genes bound by the factor in one ENCODE ChIP-seq experiment

Putative targets (3099):
TTPAL, COMMD1, SETDB2, PKN1, TNS1, COG2, GBGT1, AP5S1, SLC5A6, COX19, PSMD1, SYCE2, AMN1, UBE2Z, DPY19L4, YIPF6, SLC29A3, RPL32, TNNT3, PSMA7, LGI4, NMUR1, H2AZ2, WNT10A, GALNS,
S100A6, GLIPR1L1, RPS19BP1, CDK14, POU2F1, ZSWIM1, TRIM24, NDUFB10, HMGN5, MYO10, FARP1, XYLB, SNORA61, B9D1, GNL3, PPP2CB, GUCA1B, DRC11, AKAP14, B3GNT2, H1-9P, CD6, DCTN1, ATG9B, GNAI3,
SACK1E, RASA4, ALKBH2, ZNF512B, VPS16, IRF9, THBD, KXD1, LEPROTL1, HEG1, IL9R, PTCD3, ZNHIT3, UBALD1, MAP7, GRINA, MTHFD2, ATAD1, RNF126, SRRT, ABCC8, WDR89, ANXA5, RANBP9, ANGPT1,
ATXN3, DPH1, ADNP, FES, BTBD16, PBX4, SNRPD1, SAAL1, GOT2, SPR, DAZAP2, ARL2, ALKBH4, PRCP, GARIN1A, FGD6, ZBTB11, SAT1, HLX, TRMU, CMAHP, SNORD52, POP7, CST6, PGAM5,
CCDC110, CD200, MIR3065, BID, ITGB6, FAM3C, MLF2, EFR3A, GALP, MRPL39, SLC1A4, TOR2A, TMEM184B, SART3, SLC30A4, BATF3, PPA2, BNIP2, TEKT5, ZBTB33, GALNT18, ALG10B, PCDHB18P, SMYD3, CIBAR2,
TOR1AIP2, CASKIN2, SYTL1, NFASC, SFN, CWF19L2, FEN1, MINDY1, ESYT2, NOC4L, THAP11, ERRFI1, EIF3F, TIAL1, TPST2, VARS1, DDX41, TESK2, AMDHD1, NELFE, TWSG1, SLC30A5, F3, TEX2, SPART,
URAD, RBM43, CCDC117, RTN2, RPL7L1, RGMA, SERINC3, UBR2, IFITM3, SIX1, BRD7, ISLR2, PABPC4, ZPBP, RNF141, ADRA2B, DHRS4, TSPAN9, METTL21A, UBE3D, COL1A1, MORF4L2, CSK, DIP2A, BCOR,
PDRG1, PSMC5, TRAPPC3L, SCAI, CLCC1, ERCC1, AKIRIN1, SAP25, LPGAT1, ARHGAP30, SNORD110, TRIM31, IRAK2, PPP2R2D, TRAF6, DENR, PSTK, PITPNM1, PKM, PLCB3, BTC, RPL38, HSH2D, MFSD8, NRP2,
EDAR, KCNK13, ELOB, TMEM59, SLC44A4, DPYSL5, RABGGTA, TOGARAM2, GPR139, FAM171A2, MYBL1, FHDC1, RMND1, COX6A1, PPP3R1, MRPL53, RPUSD2, POLR3F, CD7, KANSL1, CNIH1, PIEZO1, RPIA, NCEH1, PREP,
UBE4A, PSMB5, ST7L, KCNQ3, HECTD2, PTPRU, BLVRB, FSCN1, DTX3L, AOX1, GINS4, MED23, ALDH8A1, VKORC1, ELOVL6, HTR3B, INKA1, SP4, RNF43, AMIGO2, ATP6V1G2, PSMG3, PCDHB11, PGM3, EFNA2,
MAPK6, CHEK2, KIRREL1, TSR2, YDJC, RAD51AP1, CEBPD, PER2, MIEN1, H1-6, OCIAD2, WDR76, HINT3, JUN, BAK1, RAPGEF1, MXD1, GUCY1B2, MSL1, NUP205, ABI1, ARHGAP39, ZGLP1, SHISA2, PIP5K1C,
TANC2, ST6GAL1, PTMA, WIZ, DBT, DHX34, S100A14, NRF1, PDXDC1, SLC12A3, ZFX, GNA14, RWDD2B, MTMR1, NDUFV2, CBX7, PCDHA3, LY6G5B, TAGLN, KLHDC10, TOMM40L, SLC44A2, PHKA1, HCST, TRPA1,
WDR81, FADD, BABAM2, ELMO1, NOS2, RNF139, WSB2, TBC1D10A, RBM28, MEGF8, TPH2, GLIPR2, CXXC5, TLR1, SYNPO, ZNG1A, NTNG2, ARPC3, GAS2L1, OSBPL3, CCND1, MTMR6, GPR108, ZEB2, TYSND1,
CISH, RNF215, DIP2B, CDC42EP4, MCPH1, NOP56, GORASP2, SNRNP25, GBP3, TBC1D4, DOCK10, PLCD3, OTULINL, ITPR2, AIMP1, WARS2, JAGN1, CEACAM1, IDH3G, TCAM1P, GADD45A, PLIN3, PHC2, ALS2, ZFHX3,
GLE1, LSM4, SNORD83B, UGCG, EDN1, CXCR4, PLEKHG5, SYBU, CCDC66, TMEM44, ADAM17, TSPOAP1, PIM1, HTR1A, ATXN7L1, PEAR1, CORO2A, VAMP8, WDR18, KCNJ11, TJP3, ZC3H10, SCARNA2, PCDHGB6, IRGM,
PML, BTNL10P, DEPTOR, CHADL, MAP4K2, TMED3, TUBB2A, FANCA, CYB561A3, TMEM201, LPAR1, NHERF1, CXCL3, SLC12A2, TSFM, METTL22, PKN2, PPIP5K2, ARL15, GRPEL1, RFC3, IL27RA, PTGR1, CEP170B, PCNX1,
MIR24-2, UBR7, CACNB3, IFNG, ABCA2, CD86, LTBP1, ASPH, PCSK7, CALY, SEMA6B, PCDHB9, ARHGEF28, PLIN4, B3GAT2, DUSP1, PTPN9, PCDHGA3, COASY, MFAP3L, POFUT1, SBF1, BYSL, ICAM4, TSPAN18,
NXPH4, RPS15, KIF1B, CCDC122, FBXO47, CAB39, TRIM46, NOTUM, ALPL, PHYH, GFI1B, POLE2, BBS10, PINK1, NAE1, SEC16A, CUEDC1, UBTD2, NIBAN3, HIC1, RPL26, PSMG1, SRD5A3, MAPKBP1, ANKRD13D,
BOD1L1, LRRC8A, MYO3B, PPARGC1B, TMEM179B, POP5, LRP4, CAD, LRRC71, CCR4, UNG, NDUFC1, UCHL5, NHLRC3, TRMT6, TMEM170A, RHOBTB2, CUTC, TIMM8B, DEXI, CRYZ, F11R, PDGFD, TCERG1, TOR1B,
DNAH1, ANKRD52, RPP14, CCIN, PSMB10, ITPRID2, DKK2, PCDHA6, PITPNC1, DNMT3L, POLA2, PHOSPHO2, CYP1B1, FRMD6, RPL36, PPP3CC, RFC5, MAP3K14, CDCA4, EPHA4, FYTTD1, SCARB2, BTBD6, MAFB, FAM171B,
TOMM5, PCDHB12, FNDC9, LMOD3, YPEL2, S100A1, ANKLE1, UNC5B, SCGB1C1, EEIG2, CCNI, GOSR1, CRIP2, DPH7, FLNB, MAGIX, RAB2B, ELMO3, COL23A1, CFAP52, NR2C1, SULT2B1, DOP1A, EFHD2, RPS20,
SLCO2B1, LRP10, PPP1R3E, CYP2W1, NRXN2, PCBD2, SNX24, TDP1, PCDHGA8, STAT1, CDC16, PCDHA12, RFWD3, USP42, SNF8, SLC48A1, RBP7, CERK, CNNM3, PSMA1, TBCC, RENBP, COPG1, TMEM192, C1RL,
CBX2, GVINP1, TNFRSF8, MAD2L2, RRH, ARHGEF17, CCDC38, CHP1, TCHP, HERPUD2, ITGB3, PTGDR2, SCARA5, HHIP, ATP8B2, GPX8, CCL1, LYSET, SNX22, MDM2, KLK4, VPS18, MIR27A, ROMO1, RRM2,
INTS1, NDUFV1, CDK9, CRIPTO, UQCC5, PPARD, FAM117B, DDX46, HIPK3, CLN3, CCDC177, TMED4, SNORA7A, MADCAM1, UIMC1, ADK, SLC35D3, PSMC6, AMPH, ADRM1, NUS1, HIF1AN, SPATA20, EXOG, FAM187B,
POC1A, DCXR, RPS13, QTRT1, CLPTM1L, SH3RF1, H3-3B, TFCP2L1, IFT38, CPLANE2, TANGO2, PRKAG1, KMT2B, CR2, AXIN2, BCL6B, NIPSNAP2, MIR449B, PGAP6, TRIM25, XKR8, POMC, CDC14A, IQUB, GCLC,
MTMR10, PDCD2L, GBP2, RNF41, DNAJC12, NIPBL, BCL7C, WDR5, MGLL, P4HTM, EHD3, PSMD8, STEAP1, DLEU2, P2RX4, DLX2, TTLL6, FLVCR1, ADHFE1, FADS1, ADAMTS16, PEX26, CLN5, TUFM, MIR200C,
GPR55, ERAP1, SLC44A3, UBE2E3, CAPN1, PTGR2, TNFRSF21, ELOVL7, PAIP2B, SAA3P, ESR2, HERC4, CORO1C, MIR762, TRPM7, RPL14, TAB1, MC1R, DIXDC1, DACT3, ZCWPW1, SNORA24, AGFG1, TLCD1, ZBED3,
SH3GLB2, TMEM230, AIPL1, MIR145, ACTR1A, P3H3, PCDHGA1, KIFC1, HEPACAM2, SOCS1, ATXN1, EIF3G, CD300LG, ADORA2A, ATP5PB, B4GALT7, SLC50A1, TRIM14, GIPR, DUSP23, LRRC36, RNF122, CTHRC1, CROCC, PEX2,
GIT1, DGCR6, BCL9, H4C11, TONSL, IRAK1, SH3BP2, TAF15, PRRG4, MPDU1, THBS1, WBP2, EFCAB14, FPGS, GYPA, C1QBP, TFAP4, SCAP, SFT2D2, NXNL2, NIPAL3, BMS1, VAV2, PDHB, SOAT1,
CSGALNACT1, ATP2C2, ADSL, GPRC5B, PRKN, RNF150, TBC1D9, IBTK, ENDOD1, ASL, CBX1, PINX1, AFF4, ECD, SSR4, DUT, KISS1, ATOSB, PIK3AP1, BLOC1S4, HOGA1, GJA3, PPP5C, NCAPG, TOX4,
APEH, UBE2O, RPL7A, EFNA4, NXPE4, TIMM21, RCBTB1, OTUD3, VPS50, TRIM63, MTIF2, PHF1, PDE1C, EHBP1L1, CDK17, ANKRD44, TMEM242, MAP4, TIPE2, RASGRP1, WDR77, NOP9, TFEB, COX15, PLPP5,
ATG2A, MAFA, NUDT1, LSM2, ADPRHL1, ELOVL4, TLCD5, CCR10, HEBP2, FOXD2, NXPH3, TEF, TEX261, SSH2, ABR, SCAF8, CCNY, SUOX, SPRED2, C1QA, ALKBH7, EPN2, ESR1, CFTR, ARHGDIA,
IBA57, LIMS2, MCAT, PPP1R12B, MYOZ1, PRSS50, NPEPL1, CENPS, PSTPIP1, HHEX, COX6A2, FAM156A, KIF20B, P2RY2, HASPIN, RCC1, FADS2, GH1, GADD45G, TIMP2, MAN2C1, GPR37L1, HVCN1, FBXO42, FEM1A,
COPS5, MIR449C, PCDHB10, DDT, CEP85, KLHL2, CABLES1, NRN1L, ANKRD46, PHKA2, SLC9A8, MXD3, CYB561D1, GALNT4, ZNF638, TIFA, SCO2, RRP9, PSMC3IP, VDAC2, SCPEP1, TSPAN10, TMEM106C, MRPL20, DPP8,
ANKAR, FRA10AC1, ZSWIM7, NFATC4, EIF2S1, EIF1, SEC14L5, TXLNB, POLM, ZFTRAF1, PPP6R2, KLHL15, RINT1, DDX55, NDUFAB1, MAPKAPK3, ELAC1, NAPA, RCOR1, NDRG3, DLGAP3, SLC36A1, FRG1, RWDD2A, ATP2A2,
EEF2, ZMYM2, RTBDN, DCAF10, SETD6, HRCT1, RCOR2, BUD31, USH1G, PTPRS, MRPS7, H4C14, FAIM2, CPQ, DGKH, CD55, ACAP3, CASTOR1, VHL, MORN3, RFTN1, TMEM191C, MRPL23, BNIP1, FBL,
HAO2, SLC9A4, EGR1, PPM1H, DDX20, TSLIG3A, HS3ST1, ATP8A1, JAK2, RPH3AL, GLOD5, SHCBP1, GPR107, EFNB1, PIGV, CCDC126, RRP1, DENND4C, ACCSL, AFMID, TMBIM1, ZMYM5, SNORA17B, TCP11, TAPBP,
RETREG1, AXIN1, RPS17, MIR3085, SNORD1C, FAM171A1, PCDHB8, TSHR, PPOX, MEGF10, WDR41, TANGO6, SH3BP5, UPK2, ABTB3, ACTR1B, THAP7, SLC25A38, ABT1, LRRK1, RHOT1, IL17RA, MPC2, HEXIM1, SMIM8,
UBOX5, TMEM278, TMEM229B, EIF2B5, KPNA1, S100A7A, PPM1N, AIRE, SOST, TMCC2, DCAF17, POLR2C, BOLA3, ERCC4, MYO1H, DUSP16, MPP2, MRPS33, PDXP, LEF1, GHR, PCDHB5, RWDD3, P2RY6, ATOH8,
MS4A10, KLHL22, IFFO1, TXNRD2, GRK2, NPM3, CTSH, AKT1, NOXA1, CCL20, COMTD1, HDDC3, GOLT1A, POLR2J, OSCAR, TMPRSS9, MAP2K1, VTI1B, PPME1, UBL3, NES, DCLK2, LMBRD1, BAMBI, PCDHB7,
PRSS42P, COX4I1, HERC3, WDR4, CFL1, H2AZ1, SYNGR1, CD47, GCHFR, COL6A2, C1S, RNF207, COG1, NT5C1A, STK4, MOB3B, RUNDC1, AHRR, VMO1, RGS20, NDUFA6, LYRM4, JRK, ST3GAL1, TAFA3,
SLC35B1, TAL2, NPC1, OSTM1, MED15, CRBN, TRIM2, C5AR1, KNTC1, S1PR1, PXMP2, SPNS1, SIRT7, GIMAP5, IFT122, POLD2, LRRC24, CCDC17, MAPK8, RASL11B, NPPC, MIR194-2, MIS18BP1, ORAI1, CLPP,
SIX5, PPP3CA, RNF170, RFX7, PCDHA4, ASB16, ADAMTSL2, PITHD1, ESYT1, SNORD93, DDO, RASSF3, ERO1B, WDR38, SNHG7, MRPS28, OMA1, BPTF, CPT2, CHD7, UQCC2, GGA3, WRNIP1, GEMIN6, CAPN8,
ANK3, CCDC124, TMEM221, MOCS1, TAFA2, PELP1, PRR14, PRSS38, PRRC2C, PRMT9, NEU1, ANO10, SENP3, MOGS, MINK1, MIR148A, FA2H, PTPRN2, PLD4, SAMD8, NSMCE3, RAE1, MRPL16, TMEM163, FLRT3,
EOGT, HOXA10, VSNL1, BUB1, MYO1C, IPO9, MBNL3, NT5C, SLX9, SEC31B, MRPS5, EPPIN, CASD1, PABIR1, CALCOCO2, NECAB2, FGF7, NFKB2, TTLL13, REV1, TMEM258, DET1, SAMD9L, UTY, FBXW4,
COPG2, MYADML2, NUDT5, HCLS1, CDH10, NDUFAF6, ADPGK, TAP2, CAMK2D, B3GLCT, KDM3B, PLPP6, SFXN2, PCDHA8, CTDSP1, PALM, TIAM2, ARRB2, SEMA4C, RAMP1, FLVCR2, TINF2, YLPM1, TMEM82, SLC5A8,
THRA, COL27A1, KEAP1, APLF, MIR718, RPS18, EXD1, RGCC, TMED2, TSLIG3B, LYZL6, RAC3, ZBTB14, GNPDA2, DOCK9, KCNH1, GNPDA1, ELN, ACKR3, ZCCHC4, SMAD7, UBL4A, CNEP1R1, PTP4A1, CYSTM1,
PARP3, TMEM92, ZNF148, PTPRVP, PKNOX2, RNPEPL1, LRR1, SLC2A4, NFATC1, ETS2, ACHE, DDX51, FLOT2, GSTA4, TBL3, DNM1, IGFBP4, ULK2, FADS6, PRPH, TREX1, ERLIN2, CATSPER2, OXR1, RSAD1,
CTSO, RDH14, SPEF2, SNAI1, RNF183, RBM45, DOP1B, WWOX, ABCB4, EXT2, PER1, PINLYP, NOL9, MCRIP2, ITGAV, TXNRD3, PKN3, CDKAL1, LAMC3, PALS2, STRA8, EP300, ESPN, POLE, PLEC,
HSD17B14, TAF11, GNPTAB, DEF8, EP400, PARL, MYH4, CDKL5, BRK1, SLC2A5, EEF1AKMT2, PCDHA7, NLE1, IQGAP2, AAAS, TRAPPC10, THEM6, TMEM176A, PCGF1, MRPL52, WRAP53, CABIN1, SF3B2, NKAIN1, AFG2B,
PPARA, BLVRA, RGS16, SNORA17A, ASB3, CCDC121, NOXO1, GNG8, HSCB, PKD1L3, MFHAS1, CHD1L, BTN1A1, R3HCC1, SNORA41, RNF214, BUD13, CCDC42, MRPL45, NPDC1, TBC1D21, DHX8, SNHG12, PMVK, IRF4,
RPL13A, ABRAXAS1, ADAT2, ATG16L1, DNAJC5, DKK3, MIR3960, CLIC5, TNFSF14, SLC43A2, RPS5, RNF138, MYO19, TM2D2, RCC2, SNTB2, NFIL3, NEDD4L, PCDHB16, VTI1A, ASAP2, RND2, KLF16, MTF1, WDFY2,
MATN4, SYPL1, GRN, ACOT2, AFAP1L2, REEP2, ITGBL1, MYL6, NFKBIL1, CTSA, PARP9, XTBD1, NHLRC1, SEC62, CAPN5, PHLDA3, FAM161A, PDS5B, DHRS7, TIMELESS, ENC1, DNMBP, PSMD6, DHFR, EPDR1,
NPFF, PAFAH1B3, NOL7, NTN5, MIR92B, CCNO, PRKCQ, RBM17, H2BC13, KLC3, DRC12, DISC1, FARS2, PCDHA10, TRIM59, DECR2, IKZF3, RRAS, PPM1J, FAM131B, PRR5, DTNB, RPL27, AMIGO3, EHD2,
TLCD2, CERS3, COMT, CASK, PSORS1C2, ATP6V0D1, SDC4, SWAP70, ISG20L2, ATOSA, ARRDC3, DTWD2, ARMCX4, NUP50, KRTCAP2, RABAC1, POFUT2, KCNG1, SNORD32A, ALDH18A1, IGSF11, CAPZA1, ANKRD13B, AP1AR, SHB,
CEACAM19, SNCG, MIR338, KPNA6, ARTN, USF2, MSANTD1, HYCC1, TUBG2, PLEKHG3, LPCAT3, DUSP13B, CD99L2, TMEM177, CRTAC1, RIMKLA, KLHL24, NR1I2, DHRS3, H4C3, ADAMTSL5, COIL, TPD52L2, SCAND1, RGS3,
MICAL3, DHRS13, SLC19A1, NOP10, ABCC1, THBS3, GATB, NECAP2, DENND10, PEG13, WNT7A, SPPL3, CSRNP2, TTYH1, ANKRD39, TTC7B, CDC123, BCDIN3D, PCDHB2, GGT7, PLEKHA3, MAN1C1, RARRES1, IGSF9, FANCC,
RHBDD2, NT5M, PEX11B, TJP2, MIA2, SLC61A1, CBR3, MYRF, ESS2, CNTNAP1, RBP3, TMEM143, GJC2, HJURP, DENND2B, TMOD4, USP25, SNHG11, NABP2, SCN3A, WWP2, TOR1AIP1, DUOXA1, PRSS48, SNORD99,
USP1, C2CD4B, ZBTB45, RPS3A, POU5F2, BAG5, CRLS1, RAPH1, PPY, PPP1CA, BSND, CCDC142, SH3GL1, VIM, THTPA, LMO1, MSL3B, TNFAIP3, LIMK2, DGKE, PIK3R5, METTL5, PCDHB3, MT3, PLEKHA8,
UPF3A, CLDN20, TGM2, NBN, EXOC6, TPGS1, TNFRSF11B, RND3, GDI1, MTTP, IRF2BP1, THSD7B, PNISR, SDHD, RALGAPA1, PAXBP1, ESCO1, GASK1B, HARS2, TBC1D10B, TERT, PRRC2B, CAPN2, MIGA2, EMP3,
CERS2, POU4F1, MRPL33, RBCK1, UQCRC1, BCL2L1, HLCS, PBRM1, GALNT10, ROR2, PIGC, HACL2, ASCL4, APC, TSPAN6, EZH1, KLK10, SUMO3, AGO1, VGLL4, TIRAP, CHKB, TCF25, RAB12, TLR6,
NSUN6, TSC1, COPS7A, STX3, CHAF1B, SLC39A13, MIR2861, TIMMDC1, SGPL1, CSF3, MIR1199, CYTH4, PCBP2, RAI1, IDNK, RNF135, FGF18, FBXO32, GLI1, PYROXD1, LRCOL1, ZZZ3, ABCB8, RAB3IP, ARL5C,
CRK, FKBP4, LNX2, MYCL, ISOC1, SH3GLB1, P2RX1, MAP2K7, BEST1, INSYN2B, SNORD49A, GPR37, EPHA1, EIF4E2, RPL11, DTX4, PTCH2, GOT1L1, IL17RC, FOS, CORO2B, SCNM1, NDUFB9, ADAMTS8, CUL5,
TET3, NPNT, TTC19, TOR3A, RDH11, SLC26A2, ECHDC2, MUC1, TMEM17, HYOU1, PCDHB14, CSTL1, PRODH2, MIR449A, CKAP2L, MIR187, PAK1, FBXO44, RTN4RL1, PEX3, ATMIN, RPAIN, WIF1, POU2F2, SELL,
HIF1A, WFIKKN1, TSPAN32, GTF2H2, AQR, TMEM11, ALDH5A1, PTPN7, SIRT1, PKD1L2, TLE3, TMEM141, METTL25B, EXOSC6, FAM234A, TBC1D9B, PCDHB15, CDH22, FAM220A, TRIB3, MYC, RYR1, CIZ1, DGAT1, DLST,
TMEM62, SAMD5, TOMM40, ACAA2, PCDHGB2, FXYD3, CCDC91, DHX58, CBX6, MIR148B, SNAPIN, ARID3A, RBPMS, TMC5, TNFRSF11A, MORN2, CERCAM, TOB1, UBR3, FNTB, SDHAF2, KAZALD1, SUFU, UBE2Q1, H2AC11,
SMOC1, UQCRB, PGBD1, ABLIM2, LACTBL1, DCAF4, PHKG1, MC5R, SNX11, PIGQ, KCNJ2, MRM2, RNASEL, TBC1D2, CASP8, CCDC88A, LRRC15, ASF1A, RHOU, ARF1, ZSCAN29, OPN5, IRF7, ATP6V0E2, VEGFA,
CELF1, METTL25, YKT6, AMN, GPR160, SNORD65, GTF2A1L, FHOD3, MGAT5B, SIK2, HPS1, CDC42BPG, LBR, P4HA1, ULK3, VPS36, TRIM23, SAMD4B, U2AF2, DDX24, COA7, MED27, ZBTB39, CDC50CP, LRRC45,
NIFK, SAMD1, DOCK5, AARS2, GSTM1, SLC25A5, MEIS3, PMPCB, PPP1R13L, LY6D, EMILIN2, BAG1, ANKRD2, CARHSP1, SLC5A5, CD72, PCDHA9, GADD45B, KATNBL1, RHOD, IFIT2, HIPK2, DUS3L, KPTN, GPRASP2,
GRIFIN, MRPS23, SDC3, PLEKHM1, TTC5, DDX18, APOB, OLFML3, HMGXB4, CCDC97, NOG, TRPV2, IDUA, INSRR, RNF14, ZKSCAN8, PARM1, CRYBG1, TMCO1, PRRC2A, SCNN1G, ERH, MARF1, DTD1, RO60,
GLYCTK, MSRA, PLEKHG2, RETREG3, OSBPL6, BACE2, ABCA3, ECT2L, HTT, SMAP2, ANK1, NKIRAS2, HOXA3, IRAG1, UCKL1, TNFRSF1B, UBE2I, LAT2, STK11, MIR143, MBD4, COQ8B, DRC2, POLQ, ANXA6,
CARS2, RPL34, PSMD3, API5, DTYMK, CAMK1D, CFAP58, SLC39A9, PPM1F, FNDC8, EID2B, SLC22A23, MRGBP, TIMCC, GPR35, TTC12, HSFY2, TSLP, NUP160, ITPR3, STK40, MAST1, ERCC8, H4C6, KIDINS220,
WIPF2, TRABD2B, NDUFAF2, DHX16, MIR23A, RPS29, FCHO2, PLD2, ASIC5, TMC4, SMARCD1, DCTPP1, NPL, DENND2D, SEMA5A, FBXO22, KIF23, DENND6B, TOP3B, ZDHHC2, CTBS, CRYBA2, HSD17B6, CD276, ASB18,
XPO4, RUFY4, MIRLET7B, ALPK1, NEK6, SEMA6A, CPSF6, NDUFA3, MATR3, PEX10, TMEM14A, HAUS4, THUMPD2, SLC30A1, MED4, OASL, FAM43A, MORC1, TFAM, MARCHF9, SRCIN1, TMEM50A, METTL2A, OCEL1, INTS7,
MAPKAPK5, GGCT, ASGR1, TAS1R1, TRMT10A, GCLM, SLC75A1, GET1, SCMH1, NGDN, SECISBP2, NEMP2, ATG5, POM121, TCAF2, FBXO43, CNN2, HOOK3, TMTC4, ADPRM, SUCLG1, SLC13A2, MYO5A, FBXL22, CBL,
DTL, NCBP2, KAT2B, ICAM5, ZRANB2, ALDH7A1, MALT1, RIPOR1, OSCP1, HMG20B, TLNRD1, ACBD4, ECHDC1, SNX16, EML2, EIPR1, TSEN54, ADGRF3, AUH, GDF2, PTGER3, ATXN7L2, SDF2L1, GATAD2A, EXOSC4,
PARK7, MDGA1, PISD, EFNA1, DDHD1, SNX18, NUP98, CPNE4, AP1M2, SBK2, VPS4A, MIR615, PDZD9, HS1BP3, HCRTR1, MYOF, DNAJC22, USP50, OGFR, NSFL1C, KCNH4, ABTB1, UTP25, ZC3H3, PLXNA2,
SLC25A37, TPH1, BOLA2, USP22, REXO1, SAMD4A, GRB14, RNF216, DDB1, ERC1, UBXN6, ETV3, H2BC11, CGRRF1, LIF, SNORD53, DOCK4, HIGD1A, MIR499A, SPAG7, HDAC10, SELENOM, KIFC2, RBM46, NKD2,
CDH24, CLU, KCNIP2, ARF5, IL15RA, THUMPD1, ACCS, GEMIN5, BCAS2, BCL2L13, UTP3, ASIC1, PIK3IP1, HSD3B7, CNNM4, MDP1, PDZD4, POLR3E, SMIM12, FHL3, RFLNB, CPZ, SNAI3, COXFA4L2, NFX1,
CMTM6, ZMIZ1, SKIL, VRK2, IL12B, DAPK2, ELP6, ZC3H14, HINT1, TSTD3P, ITPA, IGF1, CCDC138, ACRBP, PLEKHB1, MOAP1, TAF10, GNA15, PMAIP1, CDKL4, CSTF2, CLDN1, DALRD3, DLX3, ADAM9,
PAQR7, PPP1R14A, ADAMTS17, CLK4, WAS, MUSTN1, BEND6, DBNDD1, ATP13A2, RELT, INPP5E, FERMT3, PCDHGA11, NAPRT, METTL17, COL13A1, RRAGA, TNS3, NME6, MYO1A, TRIM21, COPRS, SNORA2C, TRAF1, NDUFAF3,
LITAF, ALG5, SLC37A1, PRKCB, SDAD1, PCP4, TLR2, PDLIM7, PTPRF, UCHL3, TTC33, PANK2, RDX, H2AC13, CRY1, CREBL2, BST2, ASNSD1, SPAG1, FAM151B, RMND5B, TOMM22, ABCG1, RHOQ, CEP70,
TECR, TENT5A, NTRK1, LGR6, NEK3, TMEM95, FOXS1, KLHDC9, CCNA2, SAV1, ACADVL, PSMB4, BSCL2, HAS2, VAT1, SRSF5, EIF1AD, ETFDH, CRLF3, ATP2B1, STAMBP, NONO, AURKAIP1, MAN2A2, CMC1,
PYCARD, TTLL4, ALK, POLR3G, RNLS, SPAG6, TNP2, ATXN1L, ABLIM3, RGS9, MFSD6L, FITM2, PRKAA2, KDM7A, NOL11, ACBD3, SNX15, TMEM167B, WFDC9, FAM76A, DUSP3, CACNG7, SLC52A3, SEMA3G, CLDN9,
OXCT1, CYP46A1, EIF5A, VIPAS39, STIM1, IRF5, LARS2, TPR, NIPAL1, PDS5A, VAV1, ANKLE2, PMM1, RIMBP3, FAM3A, LRRC32, NEK8, AVPR1B, RPS4Y2, MRM1, ITPKB, PRKAG3, MAP1LC3B, SLC52A2, KCTD18,
NFS1, PTP4A3, TCEA2, FFAR1, EXOSC8, APOA1, CATSPER4, ADAR, ANKRD35, RASSF5, FKBP7, HOOK2, ATRAID, NRARP, CNMD, SMIM5, AIP, SNORD49B, LETMD1, RPL36A, PNPLA3, MRPS2, NOMO1, RTCA, AAMP,
MED13, GMFB, HCN3, AGO2, PPIB, RPS14, PRMT3, NIT2, PPM1D, EXOSC5, ARPC5, LIPG, SNCB, NAA16, PLCL1, HNRNPM, FKBP5, ING5, ALDH16A1, CDC42EP2, GJA4, TAMM41, NR6A1, SCAPER, PXN,
INTS14, IRAK3, DHX57, ZSCAN21, MRPL11, IER5L, ADPRS, DIO2, FAM167B, SLC9A1, NRTN, TAC4, MUS81, CDIPT, HPCAL4, OPTN, TENT5B, HCRT, TET1, TMEM176B, NKPD1, PPP2R5B, CHPF, LTBP4, ABHD14A,
CLEC2D, KSR1, KDELR1, RNF8, SKIC8, AP1G2, TDRD12, OLFML2A, NDUFA12, MTHFS, TNNI2, FAM221A, BICDL2, MST1R, RASD1, M6PR, NQO2, LRFN4, HACD2, MTX1, CYP2U1, MRPL4, TMEM198, PENK, TMEM101,
SRP9, ETS1, NECTIN2, PCYOX1L, KSR2, LSM11, YWHAH, PSIP1, ALOXE3, ODC1, NDUFS2, AHDC1, NAT9, AP1S2, STPG1, CGREF1, SNX33, RASAL2, FDXACB1, NOC3L, LMNB2, TRPC4AP, CEBPE, ACER2, RETREG2,
CPED1, NIN, HGFAC, RAMAC, SNORA68, RBM4B, GCC1, CREB1, LETM2, TMEM134, PAF1, NDUFAF4, DDX47, TAF1C, QTRT2, WFDC12, SESN3, BPI, LTB, DYNLT5, CLEC4D, YTHDF2, FXR2, DNAJC27, ITM2B,
MAPK9, METAP1, NLRX1, MAP4K5, SPSB4, MSRB2, VPS52, KMT2E, CACNB2, SLC4A8, SERPINE2, TRIP10, OXLD1, ITGA8, SPATA1, MYH11, DUSP28, ELF3, ASB6, SFXN3, SNORD43, DTNBP1, NUAK1, CLEC4G, SYNE3,
PRKCG, WNT11, SNAPC5, CBFA2T3, GTF3C6, ARRB1, NUDT17, SLC22A14, ATF1, CPSF1, KBTBD13, ZCCHC9, LYSMD1, SNORD57, NDST1, ZDHHC18, TRAPPC5, FAM199X, GFM1, NCKIPSD, MND1, RDH10, ATP6V1D, CDS2, CDKL2,
ENTPD6, FOXA3, SLC66A1, POMT1, YJU2, PAFAH2, CBLC, FBXO7, CHMP7, HMGCS2, AKAP8L, SIAH2, ZMYND10, KCNG3, RNF144A, SLX1B, MRPS18B, TRRAP, SRF, WNT7B, KRT8, ZAR1L, PRPSAP1, NCF1, PCDHGB7,
ZBTB34, GCSAM, MAP2K3, CELF5, LRRN3, CCBE1, ATG16L2, EDARADD, PTTG1, MREG, H1-2, CLPB, SLC37A2, ATL1, ARHGAP19, TEX264, AMMECR1L, ABHD8, TSPAN5, NSG2, STOML2, ZBTB12, MAPK3, WHAMM, ADGRL1,
LYRM9, SYCP2, AFTPH, CRTC3, GFER, HSPB9, GRAMD2B, CDK5RAP3, FAM178B, TMEM186, SLC6A4, SOCS3, ABHD14B, PIGW, ILF2, SCN5A, PHB1, MICAL2, LPCAT1, HEMK1, TTN, CEP152, VARS2, SORCS2, RNF169,
MCFD2, PRSS57, EFCAB6, PCED1A, UBE2K, TTC3, APBA1, RAB32, KCNA7, MCM5, NOB1, ATP9A, USP2, TSPAN1, SMIM1, HNRNPDL, FAM13B, LTBP2, GPAA1, CXXC1, SOCS2, PSMC4, CYP1A1, GAD1, STXBP4,
NSUN2, MLST8, CHD1, IL6, FMOD, TMEM270, PIH1D1, TBC1D1, SMAGP, TMEM147, TEKT4, BECN1, HOMER3, CUEDC2, VPS37D, RPS4X, ZC2HC1A, ITGA4, MED11, SETD3, SMPDL3B, LRRC73, CIDEB, SLC41A3, BATF,
RASGRP2, PSTPIP2, MRPS26, FDXR, FBXL6, TOP1MT, SAPCD1, PRPF18, DPEP3, TRAF4, MCM3AP, MELTF, RTN4, WNT1, CEP57L1, ATAD2B, ROR1, UNC45A, ABCC5, GIGYF1, COL14A1, CAB39L, LRRC75A, BANF1, GOSR2,
SNORA16A, RPL10A, CCDC73, PAPSS2, FOXRED2, MPND, CCR1, RPLP0, SORL1, AK4, ERMP1, SYNM, MSTO1, CASP2, ZFP28, ENOPH1, MED14, PTPN20, PPRC1, SMUG1, DLK2, CPT1A, PGA5, AOC2, GNAZ,
BAZ2A, PCDHA2, CS, KYAT3, DNAJB5, PCID2, DPYSL3, TEX22, SMPD4, PPIF, PRSS41, SLC16A14, ZC3H4, B4GALNT1, VAC14, OCRL, NUP88, RAB37, GPATCH3, PDGFRL, ACSS2, MRPL17, KHK, EIF4A2, ABCA1,
CDK18, TIGD2, RFC2, POLR3A, PRKAB1, NBEAL2, PCNT, TRPM5, IL20RA, GLTP, LY6K, MPP7, RNASE9, CBY1, DNPEP, KMT5A, MANBA, SYT12, TMEM97, NEMP1, MIR484, DYNC1LI2, THRB, ITIH1, EMC8,
LBH, NHEJ1, PLXDC1, CFAP210, SLC46A3, GNL3L, LYRM7, RRS1, BAG2, HES2, FAM110B, KLHL11, MAP3K8, HIVEP2, TK1, APPL2, PTS, LIMD1, TSPAN13, RUVBL2, DNAJB9, CLIP2, SLC25A22, TM4SF5, GPR156,
TMEM220, VPS26A, NARF, RHOC, AANAT, SLC7A6, FASTKD5, TBX6, TTLL2, CEP95, TYW3, ANTXR1, CFAP43, CENPB, CDC25B, RPP25L, CD2BP2, LRWD1, STOML1, UBE2L6, MTFP1, SLC12A9, AP2A1, ADAP1, PCDHB17P,
CEP164, RAB29, SLC17A8, SYNJ2, THOC1, GGA1, SERPINB9, IST1, KLC2, ATP5MC2, FBXO3, NME3, PRND, ERCC5, PLSCR5, ADH1A, TPCN2, CHIT1, PKIB, SMCHD1, RAB27A, SCRN2, OSBPL7, TUBGCP4, CPSF7,
PHLDB2, MTMR9, DEF6, ASF1B, DNASE1L3, RNF6, KYNU, MYOG, MIPEP, FAM89B, LRRC59, PACRG, C1QC, S100A13, PRDM1, MAPT, MYCBPAP, MIR760, MCIDAS, RPL37, TAMALIN, FOXJ1, DUSP5, ARMC5, POLR1F,
ACOT9, PPM1G, SLC33A2, DPP9, RXFP3, SLC6A6, GRPEL2, GOLGA2, LRRC8D, POLR1A, ANP32B, FAM53A, INSC, AADAT, TIMM22, ARHGAP9, LMO4, PFDN5, EPS8, SPC24, GRIK4, TMEM80, ZBP1, GSTO2, CEP120,
SLAIN2, RMDN3, BPGM, TGFBR3, TCTN3, NKRF, MSH4, UPK1A, TMEM232, PEX5, LRCH1, GNG7, BCL2, SLCO5A1, SEC24B, MIR182, SLC35F3, ARMC7, ITPK1, MARS1, PLEK2, LPAR3, BAG6, PIK3C2B, COX7A2L,
FAM222A, RILPL2, TADA2B, HM13, SS18L1, MTFMT, FUZ, MLH3, INPP5K, MYO7A, SLC18A1, DNER, DOK4, CCDC137, GNG2, CIAO3, GRIN2A, GIPC3, ARL8B, NAA60, MEAF6, ANO6, CEP76, NRXN1, SYT8,
COQ2, TM7SF2, TRAF7, MTHFD2L, PPP4R3B, RPP21, PDK2, RPRM, SPATA3, MTX3, FBP2, PAIP2, ITGA10, MIR129-1, CNNM2, SLC25A42, KCNK4, GNMT, PLEKHO2, DLL4, MIR191, ADAT1, SLC2A1, TATDN1, KCTD7,
CRB2, BCR, SCO1, SLC39A8, PCDHB6, IFNB1, PCED1B, AAMDC, STAT6, NAA20, P2RY13, FNDC5, EIF2B4, RBAK, MTRF1L, FECH, KCTD11, GATA3, APTX, PDAP1, ADCK5, GNAT1, ERP27, FRMPD1, RPL18A,
AP3M1, FAF2, AHSA1, SLC35E4, DVL2, NCK2, FAM53B, LAPTM4B, DHRS1, PPP1R7, IFT22, ELF4, OVCA2, CTC1, NPR2, PLK4, LIX1, STAM2, IL2RB, CENATAC, FBXO33, BDH2, UCK1, CDH23, DERA,
ERBB3, MRPL50, CHMP1A, XRCC5, AP4E1, OTOS, PLPP2, CREBBP, SERTAD3, WEE2, PLBD2, MIR592, FAM227A, SETD7, TTC9B, FAM133B, AMZ2, RBM48, PPFIA4, NMT2, FBXO34, MYL11, MYH3, SCCPDH, KYAT1,
PIGO, SNRPE, PHRF1, ANKRD6, GAA, NPR1, CCNC, LHFPL7, RUNX2, SNX19, TMEM87B, FMNL3, PHLDA1, PTK2B, CXCR1, FUCA1, SYS1, GFOD1, NEMF, SLC25A34, TBC1D7, RAB13, TSPYL1, SLC25A45, PIP4K2A,
RPP30, NUP133, TRAF3, DNAJC14, GYS1, TELO2, EEF2K, ARVCF, GDF5, FBXW7, HNRNPL, RPL5, LIMD2, TYK2, CRH, LPCAT4, RALGDS, TAAR9, ERFE, RAB34, RAD54L2, DSTYK, ALKBH5, EIF4ENIF1, COA8,
KDM1A, STIP1, CACYBP, NAGPA, INTS11, CABP1, NDUFB7, CAVIN2, SUDS3, TSPYL3, GDF15, COX14, CCDC88C, EXTL3, EPS15, PXYLP1, MPG, RHBDF2, LMTK2, TRAF5, SPRYD4, TNR, AMH, CHRNA10, MRPL38,
YPEL1, IQSEC1, CHD9, CDK5RAP1, COL9A2, PSMG2, GRAMD1B, CALCA, GABPB2, DUSP7, CKLF, MAPK14, KCNK15, UTP6, FIG4, SNORA44, PACSIN1, RCN2, WDHD1, RCAN3, N4BP2L2, LSR, ILF3, GALT, FHIP2B,
SEC22B, MAN2B2, MLLT3, ENDOV, RARS1, FANCI, RIPOR3, MED20, GNG10, B3GALNT1, SEMA3F, NGFR, MARS2, MRPL34, RASAL1, NECTIN1, COBLL1, MTHFD1L, PPDPF, H3-3A, MED22, NHP2, AP1M1, R3HCC1L, DBNL,
APMAP, EIF4H, SARS2, RASGEF1B, GEMIN4, SCG2, MYO1D, CCDC83, EBF4, MIR375, GIN1, HPSE, GMFG, DYNLT2, WFS1, LGALS3BP, PVALB, NMS, PKIG, RBPJL, PHACTR3, RASAL3, SEC24C, SACK1H, KIF5A,
FMNL1, IAH1, DNLZ, GIMAP8, AP5B1, MRPS16, RAD51D, GATAD1, RPRD1A, GPCPD1, NME8, MAPK1IP1L, PIDD1, HAUS8, GPRASP3, ROGDI, RHOF, RAD17, PGGHG, RAB11A, ARRDC2, LRRC66, RIN3, ST6GALNAC3, ABTB2,
OCSTAMP, OGFOD2, STT3B, TNRC6C, RCHY1, PRPF40B, EFR3B, HOXC5, HNRNPUL1, HAPLN2, IGSF8, DEFB103A, RNF185, CENPC, HABP4, DNAJC11, EML3, SNHG8, STXBP1, IFT46, OCM, ISCU, CNTRL, RASL10A, TRIM69,
GLRX5, BHLHE40, WDR70, TRAPPC3, YBX2, HOXC10, DCAF11, GIMAP3P, MIR141, DCTN5, CGNL1, ASB4, SEC22A, TPX2, SWI5, CCNJ, INHBE, CSNK2A2, TSG101, DISP2, AGXT, FZD4, SYN3, PFKL, MRPL9,
CENPI, PIP5KL1, PRR13, GSG1, DUSP12, GTF3C5, VTA1, SELENOI, LARP1B, MEN1, SOX15, SH2D4B, NENF, GRK5, HARS1, DPY19L1, PCNX2, SLC25A1, SMC3, ZC3H7A, PLA2G6, TSEN2, NME1, LTB4R2, MC3R,
GSTO1, ALCAM, DEPDC1B, TKFC, POLD1, WDR37, GOLGB1, TLE6, RPGR, PEX7, IKBKG, IGBP1, GTSF1L, PCDHB4, TSGA10, KCTD6, ZFP90, NUDT8, TESK1, PTHLH, MAP2K2, ATAD3A, CDC42SE2, PMM2

Experiment (factor, cell type, genome): CTCF CH12LX MM9
